abnormal development of intersomitic vein
Xenopus laevis, Xenbase phenotype annotations

An abnormal development of the intersomitic vein.

Identifier: XPO:0133258

Genes whose perturbation gives this phenotype (2):
- apln.L (apelin L homeolog): morpholino injection PMID:17412318
- apln.S (apelin S homeolog): morpholino injection PMID:17412318
